Organism: Sus scrofa
Source: Gene Ontology annotations
Aspect: molecular function
Evidence codes: IBA biological aspect of ancestor; IEA electronic annotation

Genes annotated directly (1):
- ACSF3 (acyl-CoA synthetase family member 3): enables, IBA

Genes annotated directly: enables, IEA (5):
- ACSM3 (acyl-CoA synthetase medium chain family member 3)
- ACSM4 (acyl-CoA synthetase medium-chain family member 4)
- ACSM5 (acyl-CoA synthetase medium chain family member 5)
- ACSS1 (acyl-CoA synthetase short chain family member 1)
- LOC100510957 (acyl-CoA synthetase medium chain family member 2B)

Further genes annotated to more specific terms (20):
AACS ACSBG1 ACSBG2 ACSF2 ACSL1 ACSL3 ACSL4 ACSL5 ACSL6 ACSS2 ACSS3 SLC27A1 SLC27A2 SLC27A3 SLC27A4 SLC27A5 SLC27A6 SUCLA2 SUCLG1 SUCLG2

GO term: CoA-ligase activity
Catalysis of the reaction: substrate + ATP + CoASH = AMP + diphosphate + substrate-CoA.
Identifier: GO:0016405
Parent terms: is a acid-thiol ligase activity
Child terms with annotated genes: acetyl-CoA synthetase activity (3); succinate-CoA ligase activity (3); acetoacetate-CoA ligase activity (1); cholate-CoA ligase activity (1); malate-CoA ligase activity (2); malonyl-CoA synthetase activity (1); fatty acid-CoA ligase activity (22)
